microRNA set: positive regulation of keratinocyte apoptotic process (GO:1902174)
Species: Homo sapiens
Database: miEAA, GO Annotations indirect mature

microRNAs (67):
hsa-miR-103a-3p, hsa-miR-103b, hsa-miR-1203, hsa-miR-1226-5p, hsa-miR-124-3p, hsa-miR-1304-5p, hsa-miR-1307-3p, hsa-miR-135a-5p, hsa-miR-135b-5p, hsa-miR-185-3p, hsa-miR-1908-5p, hsa-miR-203a-5p, hsa-miR-26b-5p, hsa-miR-3126-5p, hsa-miR-3138, hsa-miR-3194-3p, hsa-miR-324-5p, hsa-miR-335-5p, hsa-miR-3960, hsa-miR-4467, hsa-miR-4510, hsa-miR-4533, hsa-miR-4632-3p, hsa-miR-4638-5p, hsa-miR-4655-5p,
hsa-miR-4707-3p, hsa-miR-4747-5p, hsa-miR-4758-3p, hsa-miR-4767, hsa-miR-4800-5p, hsa-miR-5090, hsa-miR-5196-5p, hsa-miR-548an, hsa-miR-558, hsa-miR-5691, hsa-miR-5699-5p, hsa-miR-584-3p, hsa-miR-603, hsa-miR-604, hsa-miR-6127, hsa-miR-6129, hsa-miR-6130, hsa-miR-6133, hsa-miR-663a, hsa-miR-6728-3p, hsa-miR-6734-5p, hsa-miR-6770-3p, hsa-miR-6775-5p, hsa-miR-6787-5p, hsa-miR-6793-3p,
hsa-miR-6805-3p, hsa-miR-6815-3p, hsa-miR-6816-3p, hsa-miR-6820-5p, hsa-miR-6828-3p, hsa-miR-6829-5p, hsa-miR-6834-5p, hsa-miR-6875-5p, hsa-miR-7108-3p, hsa-miR-7114-5p, hsa-miR-744-5p, hsa-miR-767-3p, hsa-miR-8072, hsa-miR-8080, hsa-miR-8485, hsa-miR-942-5p, hsa-miR-9500
